cytoplasmic dynein complex
Mus musculus, Gene Ontology annotations

Any dynein complex with a homodimeric dynein heavy chain core that catalyzes movement along a microtubule. Cytoplasmic dynein complexes participate in many cytoplasmic transport activities in eukaryotes, such as mRNA localization, intermediate filament transport, nuclear envelope breakdown, apoptosis, transport of centrosomal proteins, mitotic spindle assembly, virus transport, kinetochore functions, and movement of signaling and spindle checkpoint proteins. Some complexes participate in intraflagellar transport. Subunits associated with the dynein heavy chain mediate association between dynein heavy chain and cargoes, and may include light chains and light intermediate chains.

Identifier: GO:0005868
Parent terms: is a dynein complex
Aspect: cellular component
Evidence codes: IBA biological aspect of ancestor; IDA direct assay; IEA electronic annotation; IPI physical interaction; ISA sequence alignment; ISM sequence model; ISO sequence orthology; ISS sequence or structural similarity

Genes annotated directly (25):
- BC048507 (cDNA sequence BC048507): part of, IEA
- Dctn1 (dynactin 1): part of, ISO
- Dctn4 (dynactin 4): part of, ISO; IEA
- Dync1h1 (dynein cytoplasmic 1 heavy chain 1): part of, IBA; IEA; ISO; ISM PMID:9373155
- Dync1i1 (dynein cytoplasmic 1 intermediate chain 1): part of, IEA; ISS; IBA; ISO
- Dync1i2 (dynein cytoplasmic 1 intermediate chain 2): part of, IEA; IBA; ISO
- Dync1li1 (dynein cytoplasmic 1 light intermediate chain 1): part of, IEA; ISS; IBA; ISO; 1 more
- Dync1li2 (dynein, cytoplasmic 1 light intermediate chain 2): part of, IEA; IBA; ISO
- Dync2h1 (dynein cytoplasmic 2 heavy chain 1): part of, IBA; ISO; IEA; ISM PMID:9373155
- Dync2i1 (dynein 2 intermediate chain 1): part of, IEA; ISS; IBA; ISO
- Dync2i2 (dynein 2 intermediate chain 2): part of, IPI with Dynll1 PMID:25294941; IPI with Dynll2 PMID:25294941; IBA; IEA; 1 more
- Dync2li1 (dynein cytoplasmic 2 light intermediate chain 1): part of, IEA; ISS; IBA; ISO
- Dynll1 (dynein light chain LC8-type 1): part of, IPI with Dync2i2 PMID:25294941; ISS; IBA; ISO; 2 more
- Dynll2 (dynein light chain LC8-type 2): part of, IPI with Dync2i2 PMID:25294941; IBA; ISO; IEA
- Dynlrb1 (dynein light chain roadblock-type 1): part of, IDA PMID:14752807; IEA; IBA; ISO
- Dynlrb2 (dynein light chain roadblock-type 2): part of, IDA PMID:14752807; IEA; IBA
- Dynlt1b (dynein light chain Tctex-type 1B): part of, ISS; IBA; ISO; ISO PMID:8943288
- Dynlt2a1 (dynein light chain Tctex-type 2A1): part of, IDA PMID:11278908; IBA
- Dynlt2b (dynein light chain Tctex-type 2B): part of, IBA; IEA
- Dynlt3 (dynein light chain Tctex-type 3): part of, ISS; IBA; ISO; IEA
- Dynlt4 (dynein light chain Tctex-type 4): part of, IBA
- Dynlt5 (dynein light chain Tctex-type 5): part of, IBA
- Nudcd3 (NudC domain containing 3): part of, IEA
- Snx4 (sorting nexin 4): part of, ISS; IEA; ISO
- Tpr (translocated promoter region, nuclear basket protein): part of, ISS; ISO
